RASGRP3
Homo sapiens, miEAA, NPInter mature

microRNAs (37):
- hsa-miR-194-5p
- hsa-miR-554
- hsa-miR-30d-3p
- hsa-miR-135b-3p
- hsa-miR-135a-5p
- hsa-miR-516b-3p
- hsa-miR-502-3p
- hsa-miR-30e-3p
- hsa-miR-1265
- hsa-miR-376a-3p
- hsa-miR-218-1-3p
- hsa-miR-3164
- hsa-miR-384
- hsa-miR-655-3p
- hsa-miR-199b-3p
- hsa-miR-217-5p
- hsa-miR-181d-5p
- hsa-miR-623
- hsa-miR-30b-3p
- hsa-miR-26a-2-3p
- hsa-miR-581
- hsa-miR-556-3p
- hsa-miR-148a-3p
- hsa-miR-30a-3p
- hsa-miR-892a
- hsa-miR-376b-3p
- hsa-miR-181b-5p
- hsa-miR-499a-3p
- hsa-miR-30c-1-3p
- hsa-miR-516a-3p
- hsa-miR-369-3p
- hsa-miR-148b-3p
- hsa-miR-2115-3p
- hsa-miR-34b-3p
- hsa-miR-199a-3p
- hsa-miR-100-3p
- hsa-miR-20a-3p
